C1orf210 (Homo sapiens): relations recorded in curated interaction databases

C1orf210 interacts with ALG11 (BioGRID) [PMID 33961781]; BCAP31 (BioGRID) [PMID 33961781]; BTRC (BioGRID) [PMID 33961781]; CMTM6 (BioGRID) [PMID 33961781]; FAM234A (BioGRID) [PMID 33961781]; FBXW11 (BioGRID) [PMID 33961781]; GBF1 (BioGRID) [PMID 33961781]; GGT7 (BioGRID) [PMID 33961781]; HARS2 (BioGRID) [PMID 33961781]; IPO7 (BioGRID) [PMID 33961781]; LMBR1 (BioGRID) [PMID 33961781]; NR2F1 (BioGRID) [PMID 33961781]; POMGNT1 (BioGRID) [PMID 33961781]; PTPN1 (BioGRID) [PMID 33961781]; RGP1 (BioGRID) [PMID 33961781]; RIC1 (BioGRID) [PMID 33961781]; SLC27A1 (BioGRID) [PMID 33961781]; SLC27A4 (BioGRID) [PMID 33961781]; SLC9A1 (BioGRID) [PMID 33961781]; SLMAP (BioGRID) [PMID 33961781]; SNX30 (BioGRID) [PMID 33961781]; SPAG9 (BioGRID) [PMID 33961781]; TMEM126A (BioGRID) [PMID 33961781]; TMEM214 (BioGRID) [PMID 33961781]; TNFSF9 (BioGRID) [PMID 33961781].
C1orf210 interacts with TTYH3 (BioGRID) [PMID 33961781]; UBE4A (BioGRID) [PMID 33961781]; ZDHHC3 (BioGRID) [PMID 33961781]; ZDHHC7 (BioGRID) [PMID 33961781].